AdoHcy hydrolase (SAHase)
Therapeutic Target Database, literature-reported target

Synonyms: AdoHcyase

Drugs by highest clinical status
Terminated: 3-DEAZAADENOSINE (modulator)
